Lymphocytic infiltrate of Jessner
Homo sapiens, Enrichr library Rare Diseases AutoRIF ARCHS4 Predictions

Set type: genes associated with a disease
Resource: https://amp.pharm.mssm.edu/geneshot/

Genes (200):
ACAP1, ADA2, ADAM8, ADCY7, ADGRE5, AKNA, ALOX5AP, AOAH, APBB1IP, ARHGAP25, ARHGAP27, ARHGAP30, ARHGAP4, ARHGAP45, ARHGAP9, ARHGEF1, ARID5A, ARL4C, ARRB2, ATP2A3, B2M, BTG1, BTN3A1, BTN3A3, CARD11,
CARMIL2, CASP8, CCDC88B, CCDC88C, CCND3, CD247, CD28, CD37, CD3D, CD3E, CD3G, CD48, CD5, CD53, CD6, CD7, CD96, CDC42SE1, CFP, CLEC2D, CORO1A, CORO7, CSK, CTD-2207O23.3, CYLD,
CYTH1, CYTH4, CYTIP, DEF6, DENND1C, DENND2D, DGKA, DOCK2, DOCK8, DOK2, DPEP2, EEIG1, EFHD2, ETS1, EVI2B, EVL, FAM78A, FCMR, FGD3, FMNL1, FYB1, GBP2, GIMAP1, GIMAP1-GIMAP5, GIMAP4,
GIMAP5, GIMAP6, GIMAP7, GMIP, GPSM3, GRK2, GRK6, GZMM, HCK, HCLS1, HLA-A, HLA-B, HLA-C, HLA-E, ICAM3, ICOS, IKZF1, IL10RA, IL16, IL17RA, IL2RB, IL2RG, IL32, IL6R, IL7R,
INPP5D, IRF1, ITGAL, ITGB2, ITK, JAK3, JAML, KLF13, KLF2, LAPTM5, LAT, LCK, LCP1, LCP2, LEF1, LIMD2, LPXN, LRCH4, LRRC25, LRRC8C, LSP1, MOB3A, MYO1F, MYO1G, NCKAP1L,
NFAM1, NLRC3, NLRC5, NLRP1, P2RY8, PARVG, PCED1B, PIK3CD, PIK3IP1, PIK3R5, PLCB2, PPM1M, PRF1, PRKCH, PSD4, PSTPIP1, PTPN6, PTPN7, PTPRC, PTPRCAP, RAC2, RASA3, RASAL3, RASGRP2, RASSF5,
RBL2, RGS14, RHOG, RIN3, RIPOR2, RNF166, RPS6KA1, RUNX3, SAMHD1, SASH3, SELL, SELPLG, SEPTIN1, SH2D2A, SH3BP1, SIPA1, SLA, SMAP2, SNX20, SPOCK2, STK17B, STK4, SUN2, TAGAP, TAP1,
TBC1D10C, TCF7, TCIRG1, TGFB1, THEMIS, THEMIS2, TMC6, TMC8, TNFAIP8, TNFRSF14, TNFRSF1B, TRAC, TRAF3IP3, TRAV20, TRAV38-2DV8, TRBC1, TRBC2, TRBV10-3, TXNIP, UBASH3A, UNC13D, VSIR, WAS, WIPF1, ZAP70
